# eye morphogenesis

Organism: Homo sapiens
Source: Harmonizome dataset GO Biological Process Annotations 2015
Set type: biological process

The process in which the anatomical structures of the eye are generated and organized. (Gene Ontology, GO_0048592)

Genes (44):
- VEGFA (vascular endothelial growth factor A)
- FOXF2 (forkhead box F2)
- EPHB2 (EPH receptor B2)
- VAX2 (ventral anterior homeobox 2)
- SKI (SKI proto-oncogene)
- NIPBL (NIPBL cohesin loading factor)
- KDM2B (lysine demethylase 2B)
- HMGN1 (high mobility group nucleosome binding domain 1)
- FOXL2 (forkhead box L2)
- TENM3 (teneurin transmembrane protein 3)
- IFT122 (intraflagellar transport 122)
- AQP5 (aquaporin 5)
- HIPK2 (homeodomain interacting protein kinase 2)
- ZEB1 (zinc finger E-box binding homeobox 1)
- RARB (retinoic acid receptor beta)
- AXIN1 (axin 1)
- GLI3 (GLI family zinc finger 3)
- IHH (Indian hedgehog signaling molecule)
- GAS1 (growth arrest specific 1)
- LRP5 (LDL receptor related protein 5)
- COL5A1 (collagen type V alpha 1 chain)
- COL8A1 (collagen type VIII alpha 1 chain)
- AQP1 (aquaporin 1 (Colton blood group))
- RING1 (ring finger protein 1)
- GDF11 (growth differentiation factor 11)
- MFN2 (mitofusin 2)
- EPHB1 (EPH receptor B1)
- BAK1 (BCL2 antagonist/killer 1)
- RARG (retinoic acid receptor gamma)
- COL8A2 (collagen type VIII alpha 2 chain)
- ALDH1A3 (aldehyde dehydrogenase 1 family member A3)
- NF1 (neurofibromin 1)
- TH (tyrosine hydroxylase)
- YY1 (YY1 transcription factor)
- SHROOM2 (shroom family member 2)
- LRP6 (LDL receptor related protein 6)
- HIPK1 (homeodomain interacting protein kinase 1)
- BMP7 (bone morphogenetic protein 7)
- TBX2 (T-box transcription factor 2)
- COL5A2 (collagen type V alpha 2 chain)
- SP3 (Sp3 transcription factor)
- PAX6 (paired box 6)
- BAX (BCL2 associated X, apoptosis regulator)
- SP1 (Sp1 transcription factor)

Link: http://amigo.geneontology.org/amigo/term/GO:0048592
